# hsa-miR-100

Organism: Homo sapiens
Source: Harmonizome dataset TargetScan Predicted Conserved microRNA Targets
Set type: microRNA
Association: target gene-microRNA associations predicted using conserved miRNA seed sequences
Measurement: association by computational motif search

Genes (56):
- ZNF197 (zinc finger protein 197)
- THAP2 (THAP domain containing 2)
- HS3ST2 (heparan sulfate-glucosamine 3-sulfotransferase 2)
- HS3ST3B1 (heparan sulfate-glucosamine 3-sulfotransferase 3B1)
- KBTBD8 (kelch repeat and BTB domain containing 8)
- ST6GALNAC4 (ST6 N-acetylgalactosaminide alpha-2,6-sialyltransferase 4)
- TTC39A (tetratricopeptide repeat domain 39A)
- NOX4 (NADPH oxidase 4)
- AP1AR (adaptor related protein complex 1 associated regulatory protein)
- HES7 (hes family bHLH transcription factor 7)
- SMARCA5 (SNF2 related chromatin remodeling ATPase 5)
- CTDSPL (CTD small phosphatase like)
- FGFR3 (fibroblast growth factor receptor 3)
- EPDR1 (ependymin related 1)
- AGO2 (argonaute RISC catalytic component 2)
- ZZEF1 (zinc finger ZZ-type and EF-hand domain containing 1)
- RAVER2 (ribonucleoprotein, PTB binding 2)
- MTOR (mechanistic target of rapamycin kinase)
- ADCY1 (adenylate cyclase 1)
- FZD8 (frizzled class receptor 8)
- RRAGD (Ras related GTP binding D)
- DENND2B (DENN domain containing 2B)
- SLC44A1 (solute carrier family 44 member 1)
- PPP1CB (protein phosphatase 1 catalytic subunit beta)
- HOXA1 (homeobox A1)
- TRIB2 (tribbles pseudokinase 2)
- NIPBL (NIPBL cohesin loading factor)
- FZD5 (frizzled class receptor 5)
- PPFIA3 (PPFI scaffold protein A3)
- GRHL1 (grainyhead like transcription factor 1)
- CLDN11 (claudin 11)
- CEP85 (centrosomal protein 85)
- BMPR2 (bone morphogenetic protein receptor type 2)
- TMEM135 (transmembrane protein 135)
- LRRC8B (leucine rich repeat containing 8 VRAC subunit B)
- TRIB1 (tribbles pseudokinase 1)
- SMARCA4 (SWI/SNF related BAF chromatin remodeling complex subunit ATPase 4)
- IGF1R (insulin like growth factor 1 receptor)
- DESI2 (desumoylating isopeptidase 2)
- ZNRF2 (zinc and ring finger 2)
- INSM1 (INSM transcriptional repressor 1)
- PPP3CA (protein phosphatase 3 catalytic subunit alpha)
- BAZ2A (bromodomain adjacent to zinc finger domain 2A)
- CAMTA1 (calmodulin binding transcription activator 1)
- TAOK1 (TAO kinase 1)
- KDM6B (lysine demethylase 6B)
- NXF1 (nuclear RNA export factor 1)
- SMARCD1 (SWI/SNF related BAF chromatin remodeling complex subunit D1)
- PI15 (peptidase inhibitor 15)
- MBNL1 (muscleblind like splicing regulator 1)
- MTMR3 (myotubularin related protein 3)
- SETD1B (SET domain containing 1B, histone lysine methyltransferase)
- ZBTB7A (zinc finger and BTB domain containing 7A)
- RMND5A (required for meiotic nuclear division 5 homolog A)
- CYP26B1 (cytochrome P450 family 26 subfamily B member 1)
- ICMT (isoprenylcysteine carboxyl methyltransferase)

Link: http://www.targetscan.org/cgi-bin/targetscan/vert_70/targetscan.cgi?mirg=hsa-miR-100
